negative regulation of mitochondrial mRNA catabolic process
Canis lupus familiaris, Gene Ontology annotations

Any process that stops, prevents or reduces the frequency, rate or extent of mitochondrial mRNA catabolic process.

Identifier: GO:1905638
Synonyms: down regulation of mitochondrial mRNA catabolic process; down-regulation of mitochondrial mRNA catabolic process; downregulation of mitochondrial mRNA catabolic process
Parent terms: is a negative regulation of mitochondrial RNA catabolic process; is a negative regulation of mRNA catabolic process; is a regulation of mitochondrial mRNA catabolic process
Regulates: negatively regulates mitochondrial mRNA catabolic process
Aspect: biological process
Evidence codes: IEA electronic annotation

Genes annotated directly (1):
- LRPPRC (leucine rich pentatricopeptide repeat containing): involved in, IEA
